Disease: cryptorchidism
Species: Homo sapiens
Database: Rat Genome Database disease ontology annotations
Description: A developmental defect in which a TESTIS or both TESTES failed to descend from high in the ABDOMEN to the bottom of the SCROTUM. Testicular descent is essential to normal SPERMATOGENESIS which requires temperature lower than the BODY TEMPERATURE. Cryptorchidism can be subclassified by the location of the maldescended testis.
Identifier: DOID:11383
Synonyms: Abdominal Cryptorchidism; Bilateral Cryptorchidism; Cryptorchidism, Unilateral Or Bilateral; Cryptorchism; Inguinal Cryptorchidism; Undescended Testes
Parent terms: is a disorder of sexual development; is a testicular disease
Child terms with annotated genes: 3MC syndrome 2 (3); frontonasal dysplasia 2 (1); Growth Mental Deficiency Syndrome of Myhre (2); Alazami-Yuan Syndrome (1); Autosomal Recessive Syndrome of Syndactyly, Undescended Testes and Central Nervous System Defects (1); Testicular Anomalies with or without Congenital Heart Disease (1)
Evidence codes: EXP inferred from experiment; IAGP association of genotype and phenotype; ISO sequence orthology; ISS sequence or structural similarity

Genes annotated directly (144):
- ABCC8 (ATP binding cassette subfamily C member 8): IAGP from ClinVar PMID:16613899
- ACTB (actin beta): IAGP from ClinVar PMID:25741868
- ACTG1 (actin gamma 1): IAGP from ClinVar PMID:25741868
- ADAMTS16 (ADAM metallopeptidase with thrombospondin type 1 motif 16): ISO PMID:24983376; ISO PMID:32037220
- AFF3 (ALF transcription elongation factor 3): IAGP from ClinVar PMID:25741868
- ANKRD11 (ankyrin repeat domain 11): IAGP from ClinVar PMID:25413698; IAGP from ClinVar PMID:25741868; IAGP from ClinVar PMID:28449295
- ANXA5 (annexin A5): ISO PMID:19376566
- APC (APC regulator of Wnt signaling pathway): IAGP from ClinVar PMID:17963004
- AR (androgen receptor): IAGP PMID:15472213; IAGP PMID:15757859; IAGP from ClinVar PMID:20305676; 1 more
- ARCN1 (archain 1 coat protein complex I subunit delta): IAGP from ClinVar PMID:25741868
- ARID1B (AT-rich interaction domain 1B): IAGP from ClinVar; IAGP from ClinVar PMID:10361086; IAGP from ClinVar PMID:22426309; 2 more
- ARMC9 (armadillo repeat containing 9): IAGP from ClinVar PMID:17576681
- ARX (aristaless related homeobox): IAGP from ClinVar PMID:25741868
- ATP1A3 (ATPase Na+/K+ transporting subunit alpha 3): IAGP from ClinVar; IAGP from ClinVar PMID:25741868
- ATRX (ATRX chromatin remodeler): EXP from CTD PMID:19291773; IAGP from ClinVar; IAGP from ClinVar PMID:28492532
- BCL2L1 (BCL2 like 1): EXP from CTD PMID:26050606
- BICD2 (BICD cargo adaptor 2): IAGP from ClinVar PMID:25741868
- BRD4 (bromodomain containing 4): IAGP from ClinVar PMID:19828451
- BRF1 (BRF1 general transcription factor IIIB subunit): IAGP from ClinVar PMID:25561519
- CASP3 (caspase 3): EXP from CTD PMID:26050606; ISO PMID:29606031
- CBL (Cbl proto-oncogene): EXP from CTD PMID:20694012
- CDAN1 (codanin 1): IAGP from ClinVar PMID:25741868
- CDK13 (cyclin dependent kinase 13): IAGP from ClinVar PMID:25741868
- CFTR (CF transmembrane conductance regulator): ISO PMID:22777528
- CHD4 (chromodomain helicase DNA binding protein 4): IAGP from ClinVar; IAGP from ClinVar PMID:25741868
- CHD7 (chromodomain helicase DNA binding protein 7): IAGP from ClinVar; IAGP from ClinVar PMID:16400610; IAGP from ClinVar PMID:25741868
- CHRM3 (cholinergic receptor muscarinic 3): EXP from CTD PMID:22077972
- CHRNG (cholinergic receptor nicotinic gamma subunit): IAGP from ClinVar PMID:16826520
- CLTC (clathrin heavy chain): IAGP from ClinVar PMID:25741868
- COL11A1 (collagen type XI alpha 1 chain): IAGP from ClinVar PMID:23967202
- CREBBP (CREB binding lysine acetyltransferase): IAGP from ClinVar; IAGP from ClinVar PMID:25741868
- CUL4B (cullin 4B): IAGP from ClinVar PMID:17236139
- DHCR7 (7-dehydrocholesterol reductase): IAGP from ClinVar PMID:25741868
- DNMT3A (DNA methyltransferase 3 alpha): IAGP from ClinVar PMID:25741868
- DPAGT1 (dolichyl-phosphate N-acetylglucosaminephosphotransferase 1): IAGP from ClinVar PMID:22742743
- DYNC1H1 (dynein cytoplasmic 1 heavy chain 1): IAGP from ClinVar PMID:25741868
- EBF3 (EBF transcription factor 3): IAGP from ClinVar PMID:25741868
- EP300 (EP300 lysine acetyltransferase): IAGP from ClinVar PMID:25741868
- ESR1 (estrogen receptor 1): ISO PMID:20951417
- FAS (Fas cell surface death receptor): ISO PMID:29606031
- FAT4 (FAT atypical cadherin 4): IAGP from ClinVar PMID:25741868
- FBN1 (fibrillin 1): IAGP from ClinVar PMID:21594993
- FBN2 (fibrillin 2): IAGP from ClinVar PMID:28492532
- FGFR2 (fibroblast growth factor receptor 2): IAGP from ClinVar PMID:10067911
- FGFR3 (fibroblast growth factor receptor 3): IAGP from ClinVar PMID:10053006
- FOXP1 (forkhead box P1): IAGP from ClinVar PMID:16199547; IAGP from ClinVar PMID:28492532
- FOXRED1 (FAD dependent oxidoreductase domain containing 1): IAGP from ClinVar PMID:16199547
- FRAS1 (Fraser extracellular matrix complex subunit 1): IAGP from ClinVar PMID:24700879
- GFER (growth factor, augmenter of liver regeneration): ISO PMID:17918708
- GLI2 (GLI family zinc finger 2): IAGP from ClinVar PMID:25741868
- GNAS (GNAS complex locus): IAGP from ClinVar PMID:21525160
- GPX4 (glutathione peroxidase 4): EXP from CTD PMID:26050606
- GRIN2B (glutamate ionotropic receptor NMDA type subunit 2B): IAGP from ClinVar PMID:27818011
- HCFC1 (host cell factor C1): IAGP from ClinVar PMID:25741868
- HDAC2 (histone deacetylase 2): IAGP from ClinVar PMID:11302704
- HESX1 (HESX homeobox 1): IAGP from ClinVar PMID:19093031
- HIBCH (3-hydroxyisobutyryl-CoA hydrolase): IAGP from ClinVar PMID:25741868
- HNRNPK (heterogeneous nuclear ribonucleoprotein K): IAGP from ClinVar PMID:25741868
- HOXD13 (homeobox D13): IAGP PMID:17216618
- HSD3B2 (hydroxy-delta-5-steroid dehydrogenase, 3 beta- and steroid delta-isomerase 2): EXP from CTD PMID:26050606
- HSF1 (heat shock transcription factor 1): ISO PMID:21480429
- HTRA2 (HtrA serine peptidase 2): ISO PMID:16563141
- IGF1R (insulin like growth factor 1 receptor): ISO PMID:7473418
- INSL3 (insulin like 3): EXP from CTD PMID:14687758; IAGP from ClinVar; IAGP from OMIM; 3 more
- KANSL1 (KAT8 regulatory NSL complex subunit 1): IAGP from ClinVar; IAGP from ClinVar PMID:25741868
- KAT6B (lysine acetyltransferase 6B): IAGP from ClinVar PMID:25741868
- KDM5A (lysine demethylase 5A): ISO PMID:24679876
- KIF1A (kinesin family member 1A): IAGP from ClinVar PMID:25741868
- KMT2D (lysine methyltransferase 2D): IAGP from ClinVar PMID:25741868
- KRAS (KRas proto-oncogene, GTPase): IAGP from ClinVar PMID:16474404; IAGP from ClinVar PMID:25741868
- LINS1 (lines homolog 1): IAGP from ClinVar PMID:28492532
- MAGEL2 (MAGE family member L2): IAGP from ClinVar PMID:25473036; IAGP from ClinVar PMID:27195816
- MAP2K2 (mitogen-activated protein kinase kinase 2): IAGP from ClinVar PMID:17366577
- MAP3K7 (mitogen-activated protein kinase kinase kinase 7): IAGP from ClinVar PMID:25741868
- MEFV (MEFV innate immunity regulator, pyrin): IAGP from ClinVar PMID:10364520
- MEGF8 (multiple EGF like domains 8): IAGP from ClinVar PMID:25741868
- METTL23 (methyltransferase 23, arginine): IAGP from ClinVar; IAGP from ClinVar PMID:25741868
- MKS1 (MKS transition zone complex subunit 1): IAGP from ClinVar PMID:16415886
- MSX1 (msh homeobox 1): ISO PMID:18222913
- NAA15 (N-alpha-acetyltransferase 15, NatA auxiliary subunit): IAGP from ClinVar PMID:25741868
- NF1 (neurofibromin 1): IAGP from ClinVar PMID:10712197
- NFKBIA (NFKB inhibitor alpha): ISO PMID:22777528
- NGF (nerve growth factor): ISO PMID:22490502
- NIPBL (NIPBL cohesin loading factor): IAGP from ClinVar PMID:15146186
- NONO (non-POU domain containing octamer binding): IAGP from ClinVar PMID:25741868
- NR5A1 (nuclear receptor subfamily 5 group A member 1): IAGP from ClinVar PMID:17656604; IAGP from ClinVar PMID:25741868
- NSD1 (nuclear receptor binding SET domain protein 1): IAGP from ClinVar PMID:15452385; IAGP from ClinVar PMID:25741868
- NSD2 (nuclear receptor binding SET domain protein 2): IAGP from ClinVar PMID:23823660
- NUP188 (nucleoporin 188): IAGP from ClinVar PMID:25741868
- OCRL (OCRL inositol polyphosphate-5-phosphatase): IAGP from ClinVar PMID:21031565
- OGT (O-linked N-acetylglucosamine (GlcNAc) transferase): IAGP from ClinVar PMID:25741868
- ORC1 (origin recognition complex subunit 1): IAGP from ClinVar PMID:21358631
- OTOA (otoancorin): IAGP from ClinVar PMID:28492532
- OTX2 (orthodenticle homeobox 2): IAGP from ClinVar PMID:22715480
- PCLO (piccolo presynaptic cytomatrix protein): IAGP from ClinVar PMID:25741868
- PEX5 (peroxisomal biogenesis factor 5): IAGP from ClinVar PMID:25741868
- PHF6 (PHD finger protein 6): IAGP from ClinVar PMID:25741868
- PHIP (PHIP subunit of CUL4-Ring ligase complex): IAGP from ClinVar PMID:25741868
- PIK3CA (phosphatidylinositol-4,5-bisphosphate 3-kinase catalytic subunit alpha): IAGP from ClinVar; IAGP from ClinVar PMID:22209294; IAGP from ClinVar PMID:22729224; 2 more
- PLEKHG2 (pleckstrin homology and RhoGEF domain containing G2): IAGP from ClinVar PMID:25741868
- PLOD1 (procollagen-lysine,2-oxoglutarate 5-dioxygenase 1): IAGP from ClinVar PMID:25741868
- PMM2 (phosphomannomutase 2): IAGP from ClinVar PMID:11156536
- POLD1 (DNA polymerase delta 1, catalytic subunit): IAGP from ClinVar PMID:25741868
- POLG (DNA polymerase gamma, catalytic subunit): IAGP from ClinVar PMID:11555352; IAGP from ClinVar PMID:12210792
- PPM1D (protein phosphatase, Mg2+/Mn2+ dependent 1D): IAGP from ClinVar PMID:25741868
- PPP1CB (protein phosphatase 1 catalytic subunit beta): IAGP from ClinVar PMID:25741868
- PPP1R21 (protein phosphatase 1 regulatory subunit 21): IAGP from ClinVar PMID:25741868
- PRKAR1A (protein kinase cAMP-dependent type I regulatory subunit alpha): IAGP from ClinVar PMID:21651393
- PTGS2 (prostaglandin-endoperoxide synthase 2): ISO PMID:22777528
- PTPN11 (protein tyrosine phosphatase non-receptor type 11): IAGP from ClinVar PMID:11704759; IAGP from ClinVar PMID:11992261; IAGP from ClinVar PMID:25741868
- PUF60 (poly(U) binding splicing factor 60): IAGP from ClinVar PMID:18059478; IAGP from ClinVar PMID:25741868
- RAC1 (Rac family small GTPase 1): IAGP from ClinVar PMID:25741868
- RBBP5 (RB binding protein 5, histone lysine methyltransferase complex subunit): IAGP from ClinVar PMID:25741868
- RELA (RELA proto-oncogene, NF-kB subunit): ISO PMID:22777528
- RFT1 (RFT1 glycolipid translocator homolog): IAGP from ClinVar PMID:28492532
- RPS6KA3 (ribosomal protein S6 kinase A3): IAGP from ClinVar PMID:10094187
- RXFP2 (relaxin family peptide receptor 2): IAGP PMID:12217959; IAGP from ClinVar PMID:25741868
- RYR1 (ryanodine receptor 1): IAGP from ClinVar PMID:20839240; IAGP from ClinVar PMID:25741868
- SCN2A (sodium voltage-gated channel alpha subunit 2): IAGP from ClinVar; IAGP from ClinVar PMID:23935176
- SETD5 (SET domain containing 5): IAGP from ClinVar; IAGP from ClinVar PMID:25741868
- SH3BP2 (SH3 domain binding protein 2): IAGP from ClinVar PMID:28492532
- SMARCA2 (SWI/SNF related BAF chromatin remodeling complex subunit ATPase 2): IAGP from ClinVar PMID:22366787
- SMARCA4 (SWI/SNF related BAF chromatin remodeling complex subunit ATPase 4): IAGP from ClinVar PMID:25741868
- SMCHD1 (structural maintenance of chromosomes flexible hinge domain containing 1): IAGP from ClinVar PMID:25741868
- SOS1 (SOS Ras/Rac guanine nucleotide exchange factor 1): IAGP from ClinVar PMID:17143282; IAGP from ClinVar PMID:25741868
- SPTAN1 (spectrin alpha, non-erythrocytic 1): IAGP from ClinVar PMID:25741868
- SRD5A2 (steroid 5 alpha-reductase 2): IAGP from ClinVar PMID:25741868
- STAG2 (STAG2 cohesin complex component): IAGP from ClinVar PMID:28492532
- STS (steroid sulfatase): ISO PMID:2576297
- SYNE1 (spectrin repeat containing nuclear envelope protein 1): IAGP from ClinVar PMID:25741868
- SYNE2 (spectrin repeat containing nuclear envelope protein 2): ISO PMID:26502805
- SZT2 (SZT2 subunit of KICSTOR complex): IAGP from ClinVar PMID:25741868
- TAF1 (TATA-box binding protein associated factor 1): IAGP from ClinVar PMID:25741868
- TAFAZZIN (tafazzin, phospholipid-lysophospholipid transacylase): IAGP from ClinVar PMID:25741868
- TANC2 (tetratricopeptide repeat, ankyrin repeat and coiled-coil containing 2): IAGP from ClinVar PMID:25741868
- TCF4 (transcription factor 4): IAGP from ClinVar PMID:21671391
- THOC6 (THO complex subunit 6): IAGP from ClinVar PMID:21270786; IAGP from ClinVar PMID:25741868
- TMCO1 (transmembrane and coiled-coil domains 1): IAGP from ClinVar PMID:25741868
- USP9X (ubiquitin specific peptidase 9 X-linked): IAGP from ClinVar PMID:25741868
- VARS2 (valyl-tRNA synthetase 2, mitochondrial): IAGP from ClinVar PMID:25741868
- WDR44 (WD repeat domain 44): IAGP from ClinVar PMID:25741868
- WDR81 (WD repeat domain 81): IAGP from ClinVar PMID:25741868
- ZBTB20 (zinc finger and BTB domain containing 20): IAGP from ClinVar PMID:25741868
- ZC4H2 (zinc finger C4H2-type containing): IAGP from ClinVar PMID:25741868

Genes annotated directly: IAGP from ClinVar (30):
GCH1, ADNP, UBE2A, PAX3, COL4A4, COL2A1, IQGAP1, FANCD2, STXBP1, FLNA, SAMD9, PPP2R5D, CIC, KMT2A, FGFR1, NAA30, KIF11, IL1RAPL1, FRMPD4, DYRK1A, ERF, MED13L, MFSD2A, KAT6A, BTD,
RAB3GAP1, CACNA1D, EZH2, NFIX, PTCHD1

Further genes annotated to more specific terms (9):
SMAD4, MASP1, ALX4, SLC26A2, GATA4, COLEC11, TAF6, FBLN1, LTBP3
